Organism: Homo sapiens
Source: Orphanet rare diseases and associated genes

Associated genes (1):
- AASS (aminoadipate-semialdehyde synthase): disease-causing germline mutation(s), PMID:10775527 PMID:23570448

Disease: Saccharopinuria
A rare autosomal recessive disorder of the lysine catabolism characterized by elevated levels of lysine in the cerebrospinal fluid and blood with variable degrees of saccharopinuria. Some patients present with neurological symptoms such as seizures, spastic diplegia, mild psychomotor delay, intellectual deficit, and behavioral difficulties. However, current findings suggest no causal association between isolated hyperlysinemia and neurological symptoms.
Identifier: ORPHA:3124
Parent terms: is a Disorder of lysine and hydroxylysine metabolism; is a Neurometabolic disease
